Organism: Homo sapiens
Source: Orphanet rare diseases and associated genes

Associated genes (1):
- LAMC3 (laminin subunit gamma 3): disease-causing germline mutation(s), PMID:21572413

Disease: Occipital pachygyria and polymicrogyria
A rare, genetic, cerebral malformation characterized by the presence of cortical smoothening with loss of secondary and tertiary gyri, associated with an excessive number of small, irregular gyri with increased cortical thickness, located in the occipital lobes. Patients usually present with seizures (including myoclonic-astatic, absence, atypical absence, vision loss, myoclonic-atonic, generalized tonic-clonic) and variable (absent to moderate) developmental and/or intellectual delay.
Identifier: ORPHA:280640
Parent terms: is a Non-syndromic cerebral malformation due to abnormal neuronal migration
